Organism: Caenorhabditis elegans
Source: WormEnrichr library GO Molecular Function AutoRIF Predicted zscore
Set type: genes predicted for the term from their co-expression with genes already linked to it

Genes (200):
spv-1 F33G12.6 lrch-1 F52G3.1 C05E11.3 smp-1 set-19 C02B10.3 F43B10.1 atgp-1 magu-4 ptp-1 jph-1 T13C2.3 dmd-6 T14B1.1 tag-278 rrc-1 puf-9 sek-1 syd-9 F14B8.5 let-526 cog-1 ltd-1
elt-3 unc-97 mec-8 din-1 ttyh-1 gpb-1 K09F5.6 F42C5.9 dep-1 dmd-7 pptr-1 frm-3 kin-29 dyc-1 alg-1 ZC190.4 agr-1 egl-19 lron-11 pes-4 unc-6 frm-2 B0198.3 gid-2 ephx-1
unc-129 arrd-25 T28D6.4 fos-1 eat-16 pmk-3 cey-1 unc-96 unc-112 F54E4.3 vab-3 mig-15 iff-2 dsh-1 Y64G10A.7 rho-1 C05A9.2 F57A8.1 apb-1 tsp-14 attf-4 R04E5.8 W05F2.4 hif-1 mig-10
jmjd-3.1 atf-2 cnb-1 asd-2 ddr-2 uig-1 T13H5.1 cst-1 plx-2 bed-2 nlr-1 unc-70 aex-3 dys-1 B0353.1 dnj-20 daf-19 unc-43 hrpa-2 zfp-1 grdn-1 lit-1 somi-1 unc-83 ftt-2
sup-12 C17H11.6 pros-1 fln-2 mab-31 egl-13 his-71 sma-9 F57G12.1 afd-1 ceh-6 ZK287.1 hpk-1 C35E7.4 sdn-1 nsy-4 syg-2 ttbk-7 kal-1 F53A10.2 W03G11.4 tlp-1 lin-17 miz-1 rcan-1
exc-7 apl-1 R03H10.2 pac-1 efn-2 sdpn-1 frm-7 kin-20 W06H8.6 shn-1 dlg-1 nsy-1 lin-1 ldb-1 C16H3.3 F11D5.1 madd-2 unc-115 tnt-3 ajm-1 wrk-1 gmeb-1 eva-1 sem-4 tsp-17
tmem-184 tmc-2 toca-1 gei-15 flcn-1 nhr-1 rsbp-1 F10G8.8 pqn-18 dgn-1 egl-30 inx-1 zag-1 scd-1 cwn-2 bam-2 T19C3.4 hlb-1 hlh-30 ttx-1 sup-37 F07C6.4 dip-2 B0286.1 pat-9
syd-2 F47G4.4 F20C5.6 ctn-1 Y102A11A.2 cdh-9 inx-5 let-60 unc-53 C11E4.6 sym-2 unc-73 lin-59 acy-3 rgl-1 ceh-20 F26F12.3 ptp-3 epn-1 pqn-53 egl-44 pha-4 nhr-46 magu-2 zfh-2

Gene list: transcription regulatory region DNA binding (GO:0044212)
